LEVOTHYROXINE SODIUM
Homo sapiens, Harmonizome dataset DGIdb Drug Targets 2026

Link: https://dgidb.org/results?searchType=drug&searchTerms=LEVOTHYROXINE SODIUM
Set type: drug
Association: protein-drug associations by data aggregation and curation
Measurement: association by data aggregation

Genes (14):
MPST, THRA, THBD, HEXB, TSHB, IL18, GSR, F9, PRKAA1, SERPINE1, THRB, IL2RA, NTRK3, NTRK1
